# BAHD1 (bromo adjacent homology domain containing 1)

Organism: Homo sapiens
Source: ChIP-Atlas target genes
Method: ChIP-seq peaks within 5 kb of the transcription start site, averaged over public experiments; at most 1,000 genes are listed

Genes ranked by mean peak score (74):
CYP4F11 MTRNR2L1 COL23A1 PGK1 RGPD2 RGPD1 MTRNR2L8 MTRNR2L2 MSH3 DHFR EEF1A1 PMF1-BGLAP PMF1 HBB CNOT3 DUX4 TNFRSF6B IQSEC3 KCNS2 CHST14 XKR7 ANK1 GTPBP6 OPRL1 LKAAEAR1
TMEM181 NPPB NPDC1 ENTPD2 PDE4C LIN28A MTRNR2L9 FAM24A SCGN INSM2 RIMS2 DLGAP3 EPHA10 SNAP25 RUNDC3A SPAAR CYB5R4 HTR5A SYT5 ATCAY CCDC92B MMP24 CALB1 NPAS4 GJA10
LOC102724652 CRYAA CACNG3 GPR6 CABP1 RTBDN PDE2A LHFPL5 HPCA CDH23 AP3B2 RAP1GAP ACTL6B CELSR3 HCN2 VSX1 MARCHF4 SCRT1 AMER3 CPLX2 SYT14 CNGA3 FBXL16 TNF
